gga-miR-1687-5p
Gallus gallus, miRDB v6.0

Method: targets predicted by MirTarget, scored from 50 to 100; a score above 80 is most likely real

Predicted targets, score 80 to 90 (178):
ADD3, ADGRF4, AFF3, AFF4, AMPD3, ANXA4, APLF, ARF1, ARFGAP1, ARHGAP20B, ARHGEF9, ARID1B, ARID4B, ARL3, ATAD2B, ATP2C1, ATP6V1A, AUTS2, BCAT1, BEND4, C1orf228, C20H20ORF24, CAMSAP1, CARD11, CCDC127,
CD151, CD28, CDC14B, CDK14, CENPE, CETN3, CHRNA6, CHST13, CIMIP1, CLIP1, CNKSR2, CNTN4, COL1A2, CPPED1, CPQ, CREB3L2, CST3, CTNND2, CYB5D2, DCAF17, DCP2, DICER1, DOK6, DPH6, EAF1,
EBF2, EPHA2, EPHA5, EPHB2, ERC1, ERH, EVI5, FOXN2, FRK, GAS7, GEN1, GPR26, HDAC4, HDX, HECTD2, HIF1AN, HLCS, IFNAR1, IGBP1, IL20RB, INTS1, ITGA1, ITPR3, JAG2, JAZF1,
KCNQ3, KCTD5, KHDC4, KIF26A, KIF3B, KLHL15, KLHL18, LOC101747500, LOC101749275, LOC107049033, LOC107049174, LOC418667, LOC419250, LOC426385, LPAR4, LRRC66, LRRC8C, LYPD6, MAF, MAN1A2, MAP2K2, MCU, MED13, MED13L, METTL25,
MIGA2, MKRN2OS, NAA25, NBEA, NBN, NCBP3, NFRKB, NKAPL, NOBOX, NR2C2, NRIP1, NUFIP2, PAK2, PARP16, PDZRN4, PECAM1, PHYHIPL, PIK3R1, PLA2G4B, PLK4, PPM1A, PRKCDBP, PRPF4B, PRTG, PTAR1,
REEP2, RETREG3, ROBO2, RREB1, RSPH14, RTKN2, SAP30, SCN1A, SEPTIN5, SFXN1, SH3PXD2A, SKIDA1, SLC22A15, SLC6A2, SMAD9, SOGA1, SPAG6, SPCS3, SPON1, SPPL3, SPTBN1, SPTLC1, STK17B, STN1, STXBP5,
SYNGAP1, SYT6, TBLX1, TCHP, TEAD3, TMEM200A, TMEM271, TNRC6C, TOMM20, TRMU, TTL, UBAP1, UBE2G1, UBE2H, ULK2, USP3, USP6NL, VGLL3, WDR33, WDR35, WDR41, YTHDF1, ZBTB49, ZBTB5, ZDHHC6,
ZFAND3, ZNF385D, ZNF518A

Predicted targets, score 90 to 100 (91):
ABHD12, ADAM12, ADGRL2, ANKRD12, ARHGAP42, ARL11, ATF7IP, BRSK1, C1GALT1, C1QL2, C2CD2, CAMK1D, CAPN10, CAPZB, CCSER1, CDH22, CEP128, CFAP44, CHL1, CLIC5, CLIP4, CSF1R, DCDC2, DCLRE1A, DDB2,
DIPK2B, DUT, ELFN2, EP300, ERBB4, EYA3, FAM204A, FGA, FGFRL1, GAREM1, GARS, GCG, GLCCI1, GRIN2A, HTT, INO80D, KCNK9, KLHL11, KLHL5, MAN1C1, MAP3K9, MAU2, MYLIP, NCOA7, NOX3,
ONECUT2, PDS5B, PHPT1L, PLEKHB2, PPP1R3B, PRKAR2A, PRKCA, PSD3, RAB10, RAB8B, RAD51B, RPRD1B, SCNN1A, SENP2, SENP8, SERPIND1, SF3B4, SH3D19, SIAH3, SIK1, SLITRK6, SMG5, SNX25, SNX30, ST13,
STC2, TCTN3, TGFA, TMEM41A, TMEM63A, TRIM67, TRPS1, TXNDC9, U2AF1, VSNL1, WDR62, XKR6, XPO1, XPO4, YWHAG, ZFHX3

Transcript models since retired from RefSeq, score 80 or more (191):
NM_001030605, XM_001233227, XM_001233229, XM_003643687, XM_004934602, XM_004935478, XM_004936202, XM_004936599, XM_004937311, XM_004937931, XM_004940785, XM_004945280, XM_004945282, XM_004945994, XM_004947184, XM_004949174, XM_004949235, XM_015272648, XM_015273697, XM_015275131, XM_015275241, XM_015275300, XM_015275840, XM_015275946, XM_015275967,
XM_015276562, XM_015276666, XM_015277054, XM_015277235, XM_015277444, XM_015277523, XM_015277530, XM_015277735, XM_015278073, XM_015278187, XM_015278219, XM_015278281, XM_015278478, XM_015278480, XM_015278482, XM_015278828, XM_015278958, XM_015279759, XM_015279819, XM_015280412, XM_015280413, XM_015280556, XM_015280922, XM_015281103, XM_015281398,
XM_015281400, XM_015281965, XM_015282053, XM_015282263, XM_015282331, XM_015282608, XM_015282763, XM_015283042, XM_015283193, XM_015283194, XM_015283709, XM_015283795, XM_015283914, XM_015284506, XM_015284526, XM_015284687, XM_015284688, XM_015284689, XM_015284690, XM_015284800, XM_015284948, XM_015284958, XM_015284968, XM_015285083, XM_015285256,
XM_015285389, XM_015285667, XM_015285814, XM_015285939, XM_015285966, XM_015286157, XM_015286601, XM_015286602, XM_015286603, XM_015286604, XM_015286605, XM_015286606, XM_015286609, XM_015286758, XM_015286786, XM_015286793, XM_015286800, XM_015286805, XM_015286807, XM_015287020, XM_015287022, XM_015287023, XM_015287271, XM_015287337, XM_015287743,
XM_015287939, XM_015288228, XM_015288333, XM_015288338, XM_015288343, XM_015288721, XM_015288984, XM_015289087, XM_015289088, XM_015289089, XM_015289090, XM_015289091, XM_015289096, XM_015289393, XM_015289608, XM_015289832, XM_015289870, XM_015289871, XM_015289957, XM_015290325, XM_015291930, XM_015291931, XM_015292281, XM_015292286, XM_015292292,
XM_015292547, XM_015292907, XM_015292908, XM_015292909, XM_015292910, XM_015292911, XM_015292912, XM_015292913, XM_015292914, XM_015292915, XM_015292916, XM_015292917, XM_015292918, XM_015292919, XM_015293181, XM_015293214, XM_015293216, XM_015293332, XM_015294163, XM_015294165, XM_015295215, XM_015295220, XM_015296384, XM_015296385, XM_015296386,
XM_015296394, XM_015296594, XM_015296595, XM_015297304, XM_015297521, XM_015297522, XM_015297523, XM_015298319, XM_015298528, XM_015298532, XM_015298535, XM_015298548, XM_015298556, XM_015298560, XM_015298564, XM_015298573, XM_015298594, XM_015298603, XM_015298609, XM_015298613, XM_015298618, XM_015298628, XM_015298735, XM_015298743, XM_015298758,
XM_015299187, XM_015299188, XM_015299189, XM_015299190, XM_015299362, XM_015299764, XM_015300294, XM_015300303, XM_015300310, XM_015300318, XM_414763, XM_415406, XM_417224, XM_420237, XM_424021, XM_424842
